# lipid translocation

Organism: Xenopus laevis
Source: Gene Ontology annotations
Aspect: biological process
Evidence codes: IEA electronic annotation

The translocation, or flipping, of lipid molecules from one monolayer of a membrane bilayer to the opposite monolayer.

Genes annotated directly (2):
- abca1.S (ATP binding cassette subfamily A member 1 S homeolog): acts upstream of or within, IEA
- abca4.L (ATP binding cassette subfamily A member 4 L homeolog): acts upstream of or within, IEA

Further genes annotated to more specific terms (4):
plscr1.L, plscr2.S, plscr3.L, plscr4.L

Identifier: GO:0034204
Synonyms: intramembrane lipid transfer
Parent terms: is a lipid transport; is a regulation of membrane lipid distribution
Child terms with annotated genes: phospholipid translocation (4)
